microRNA set: Leptin Insulin Overlap
Species: Homo sapiens
Database: miEAA, miRPathDB WikiPathways mature

microRNAs (24):
- hsa-miR-105-5p
- hsa-miR-125a-5p
- hsa-miR-125b-5p
- hsa-miR-126-3p
- hsa-miR-135a-5p
- hsa-miR-145-5p
- hsa-miR-148a-3p
- hsa-miR-152-3p
- hsa-miR-155-5p
- hsa-miR-196b-5p
- hsa-miR-19a-3p
- hsa-miR-200b-3p
- hsa-miR-200c-3p
- hsa-miR-21-3p
- hsa-miR-29b-1-5p
- hsa-miR-29b-3p
- hsa-miR-3191-5p
- hsa-miR-330-5p
- hsa-miR-331-3p
- hsa-miR-429
- hsa-miR-542-3p
- hsa-miR-618
- hsa-miR-654-3p
- hsa-miR-7-5p
